Organism: Rattus norvegicus
Source: miEAA, miRWalk GO mature

microRNAs (1):
- rno-miR-494-3p

microRNA set: GO0051461 positive regulation of corticotropin secretion
